NOL12
Homo sapiens, Enrichr library BioPlex 2017

Set type: proteins that physically interact with the named protein or belong to its complex
Resource: http://bioplex.hms.harvard.edu/

Genes (46):
- RPL26L1 (ribosomal protein L26 like 1)
- GTPBP4 (GTP binding protein 4)
- STAU1 (staufen double-stranded RNA binding protein 1)
- BHLHA15 (basic helix-loop-helix family member a15)
- ZCRB1 (zinc finger CCHC-type and RNA binding motif containing 1)
- DDX31 (DEAD-box helicase 31)
- DKC1 (dyskerin pseudouridine synthase 1)
- ZNF668 (zinc finger protein 668)
- BUD13 (BUD13 spliceosome associated protein)
- NLE1 (notchless homolog 1)
- TUBA8 (tubulin alpha 8)
- RPS5 (ribosomal protein S5)
- SART3 (spliceosome associated factor 3, U4/U6 recycling protein)
- PPAN-P2RY11 (PPAN-P2RY11 readthrough)
- DDX55 (DEAD-box helicase 55)
- DDX54 (DEAD-box helicase 54)
- LARP1 (La ribonucleoprotein 1, translational regulator)
- CNBP (CCHC-type zinc finger nucleic acid binding protein)
- ZC3HAV1 (zinc finger CCCH-type containing, antiviral 1)
- RBM19 (RNA binding motif protein 19)
- MRPS9 (mitochondrial ribosomal protein S9)
- RBM34 (RNA binding motif protein 34)
- ZNF689 (zinc finger protein 689)
- MRPS18C (mitochondrial ribosomal protein S18C)
- DDX27 (DEAD-box helicase 27)
- H1-6 (H1.6 linker histone, cluster member)
- ZNF189 (zinc finger protein 189)
- RRP8 (ribosomal RNA processing 8)
- UBE2O (ubiquitin conjugating enzyme E2 O)
- PTCD3 (pentatricopeptide repeat domain 3)
- MAK16 (MAK16 homolog)
- PUM3 (pumilio RNA binding family member 3)
- GPATCH4 (G-patch domain containing 4 (gene/pseudogene))
- H1-1 (H1.1 linker histone, cluster member)
- ZCCHC7 (zinc finger CCHC-type containing 7)
- FTSJ3 (FtsJ RNA 2'-O-methyltransferase 3)
- MRPS35 (mitochondrial ribosomal protein S35)
- SRSF12 (serine and arginine rich splicing factor 12)
- NAT10 (N-acetyltransferase 10)
- MRPS31 (mitochondrial ribosomal protein S31)
- DDX10 (DEAD-box helicase 10)
- CCDC137 (coiled-coil domain containing 137)
- DHX57 (DExH-box helicase 57)
- GNL2 (G protein nucleolar 2)
- ZNF512 (zinc finger protein 512)
- FYTTD1 (forty-two-three domain containing 1)
